D-gluconate metabolic process
Rattus norvegicus, Gene Ontology annotations

The chemical reactions and pathways involving D-gluconate, the anion of D-gluconic acid, the aldonic acid derived from glucose.

Identifier: GO:0019521
Synonyms: D-gluconate metabolism
Parent terms: is a carbohydrate metabolic process; is a monocarboxylic acid metabolic process
Aspect: biological process
Evidence codes: IDA direct assay

Genes annotated directly (1):
- Pgd (phosphogluconate dehydrogenase): involved in, IDA PMID:17447164
